# bowed ulna

Organism: Mus musculus
Source: Mouse Genome Informatics, Mammalian Phenotype annotations of single-gene genotypes

increased curvature of the medial and larger of the two bones of the forearm

Genes whose perturbation gives this phenotype (14):
- Ifitm5 (interferon induced transmembrane protein 5): Ifitm5<tm1Nha>/Ifitm5<tm1Nha> PMID:20838829; Ifitm5<em1Pmof>/Ifitm5<+> PMID:29174564
- Amer1 (APC membrane recruitment 1): Amer1<tm1.2Nbar>/Y PMID:21571217
- Phospho1 (phosphatase, orphan 1): Phospho1<m1Jlm>/Phospho1<m1Jlm> PMID:20684022
- Ccn2 (cellular communication network factor 2): Ccn2<tm1Kml>/Ccn2<tm1Kml> PMID:12736220
- Smpd3 (sphingomyelin phosphodiesterase 3, neutral): Smpd3<fro>/Smpd3<fro> PMID:8456819
- Sox9 (SRY (sex determining region Y)-box 9): Sox9<tm1Crm>/Sox9<+> PMID:11371614
- Hoxd13 (homeobox D13): Evx2/Hoxd13<tm5.1(Hoxd11/lacZ)Ddu>/Evx2/Hoxd13<tm5.1(Hoxd11/lacZ)Ddu> PMID:8674109
- Gli3 (GLI-Kruppel family member GLI3): Gli3<tm1Urt>/Gli3<tm1Urt> PMID:11978771
- Fgfr3 (fibroblast growth factor receptor 3): Fgfr3<tm4.1Cxd>/Fgfr3<+> PMID:11406607; Fgfr3<tm4.1Cxd>/Fgfr3<+> PMID:10861287; Fgfr3<tm1Llm>/Fgfr3<+> PMID:19073250
- Il6st (interleukin 6 signal transducer): Il6st<tm1Kish>/Il6st<tm1Kish> PMID:14617570
- Chkb (choline kinase beta): Chkb<rmd>/Chkb<rmd> PMID:16371353
- Sc5d (sterol-C5-desaturase): Sc5d<tm1Fdp>/Sc5d<tm1Fdp> PMID:12812989
- Evx2 (even-skipped homeobox 2): Evx2/Hoxd13<tm5.1(Hoxd11/lacZ)Ddu>/Evx2/Hoxd13<tm5.1(Hoxd11/lacZ)Ddu> PMID:8674109
- Dbf (doublefoot): Dbf/Dbf<+> PMID:9062079

Identifier: MP:0004361
Synonyms: bent ulna
Parent terms: is a abnormal ulna morphology
